mitochondria localization variant
Caenorhabditis elegans, WormBase phenotype annotations

The subcellular localization of mitochondrial organelles differ from that observed in control cells.

Identifier: WBPhenotype:0002379
Parent terms: is a cell component localization variant

Genes whose perturbation gives this phenotype (5):
- atfs-1 (Stress activated transcription factor atfs-1): (allele) WBPaper00042171
- droe-4 (dietary restriction over expressed): (allele) WBPaper00045008
- end-1 (GATA-type domain-containing protein): (allele) WBPaper00045008
- F58E10.8: (allele) WBPaper00045008
- ric-7 (CRAL-TRIO domain-containing protein;DUF1336 domain-containing protein;uncharacterized protein): (allele) WBPaper00045008
